# positive regulation of leukocyte migration (GO:0002687)

Organism: Homo sapiens
Source: miEAA, GO Annotations indirect mature

microRNAs (175):
hsa-miR-6756-5p, hsa-miR-9-5p, hsa-miR-134-5p, hsa-miR-5682, hsa-miR-126-5p, hsa-miR-3124-3p, hsa-miR-497-5p, hsa-miR-7975, hsa-miR-107, hsa-miR-1252-3p, hsa-miR-15a-5p, hsa-miR-125a-3p, hsa-miR-299-3p, hsa-miR-186-5p, hsa-miR-200c-3p, hsa-miR-3667-3p, hsa-miR-2116-5p, hsa-miR-106a-5p, hsa-miR-1277-5p, hsa-miR-8485, hsa-miR-3126-5p, hsa-miR-5571-3p, hsa-miR-206, hsa-miR-30b-5p, hsa-miR-1293,
hsa-miR-6793-5p, hsa-miR-6759-5p, hsa-miR-4497, hsa-miR-101-3p, hsa-miR-145-5p, hsa-miR-181a-5p, hsa-miR-133a-3p, hsa-miR-3140-3p, hsa-miR-30d-5p, hsa-miR-29a-3p, hsa-miR-93-5p, hsa-miR-16-5p, hsa-miR-6870-3p, hsa-miR-7-1-3p, hsa-miR-140-5p, hsa-miR-320a-3p, hsa-miR-504-5p, hsa-miR-4524b-5p, hsa-miR-5685, hsa-miR-2681-5p, hsa-miR-383-5p, hsa-miR-185-5p, hsa-miR-21-5p, hsa-miR-6839-5p, hsa-miR-296-5p,
hsa-miR-6875-3p, hsa-miR-30a-5p, hsa-miR-101-5p, hsa-miR-15b-5p, hsa-miR-7-2-3p, hsa-miR-384, hsa-miR-520h, hsa-miR-7843-3p, hsa-miR-4690-3p, hsa-miR-5692c, hsa-miR-141-5p, hsa-miR-5688, hsa-miR-4273, hsa-miR-203a-3p, hsa-miR-5692a, hsa-miR-199a-3p, hsa-miR-329-3p, hsa-miR-30c-5p, hsa-miR-7156-5p, hsa-miR-598-5p, hsa-miR-6875-5p, hsa-miR-6871-3p, hsa-miR-147a, hsa-miR-200b-3p, hsa-miR-378j,
hsa-miR-95-5p, hsa-miR-32-5p, hsa-miR-670-5p, hsa-miR-5694, hsa-miR-106b-5p, hsa-miR-140-3p, hsa-miR-6769b-5p, hsa-miR-6873-5p, hsa-miR-4735-5p, hsa-miR-199a-5p, hsa-miR-20b-5p, hsa-miR-4528, hsa-miR-6885-3p, hsa-miR-495-3p, hsa-miR-4524a-5p, hsa-miR-942-3p, hsa-miR-4677-5p, hsa-miR-6769a-5p, hsa-miR-6772-3p, hsa-miR-92b-3p, hsa-miR-208a-5p, hsa-miR-4795-3p, hsa-miR-195-5p, hsa-miR-155-3p, hsa-miR-378a-3p,
hsa-miR-576-5p, hsa-miR-4308, hsa-miR-6806-3p, hsa-miR-125a-5p, hsa-miR-3685, hsa-miR-6739-3p, hsa-miR-362-3p, hsa-miR-374b-3p, hsa-miR-34b-3p, hsa-miR-30e-5p, hsa-miR-3928-5p, hsa-miR-1236-3p, hsa-miR-29b-3p, hsa-miR-423-3p, hsa-miR-3692-3p, hsa-miR-451b, hsa-miR-660-3p, hsa-miR-6748-5p, hsa-miR-363-5p, hsa-miR-361-5p, hsa-miR-126-3p, hsa-miR-6838-5p, hsa-miR-150-5p, hsa-miR-6766-5p, hsa-miR-3646,
hsa-miR-5692b, hsa-miR-127-5p, hsa-miR-3163, hsa-miR-34a-5p, hsa-miR-20a-5p, hsa-miR-373-3p, hsa-miR-718, hsa-miR-6779-3p, hsa-miR-429, hsa-miR-424-5p, hsa-miR-330-3p, hsa-miR-3662, hsa-miR-5193, hsa-miR-3924, hsa-miR-4445-5p, hsa-miR-205-5p, hsa-miR-567, hsa-miR-297, hsa-miR-208b-5p, hsa-miR-205-3p, hsa-miR-4448, hsa-miR-22-5p, hsa-miR-646, hsa-miR-26b-5p, hsa-miR-4724-3p,
hsa-miR-29c-3p, hsa-miR-92a-3p, hsa-miR-4268, hsa-miR-520g-3p, hsa-miR-3941, hsa-miR-4789-5p, hsa-miR-603, hsa-miR-374b-5p, hsa-miR-335-5p, hsa-miR-4483, hsa-miR-6745, hsa-miR-16-1-3p, hsa-miR-369-3p, hsa-miR-372-3p, hsa-miR-1-3p, hsa-miR-302d-3p, hsa-miR-568, hsa-miR-7-5p, hsa-miR-410-3p, hsa-miR-4263, hsa-miR-17-5p, hsa-miR-503-5p, hsa-miR-1-5p, hsa-miR-4719, hsa-miR-374a-5p
